PMC6021456 F7
Homo sapiens, Enrichr library PFOCR Pathways 2023

Study: PMC6021456
Set type: genes read from a pathway figure of a published paper
Resource: https://pfocr.wikipathways.org/

Genes (11):
- IRS1 (insulin receptor substrate 1)
- PTEN (phosphatase and tensin homolog)
- NXF1 (nuclear RNA export factor 1)
- RPS6 (ribosomal protein S6)
- EEF2K (eukaryotic elongation factor 2 kinase)
- LBR (lamin B receptor)
- PDK1 (pyruvate dehydrogenase kinase 1)
- IGF1R (insulin like growth factor 1 receptor)
- TSC1 (TSC complex subunit 1)
- RHEB (Ras homolog, mTORC1 binding)
- TSC2 (TSC complex subunit 2)
